Relations of Homo sapiens IVD in curated interaction databases, through Pathway Commons

IVD interacts with ACAA2 (BioGRID) [PMID 31536960]; ACAD9 (BioGRID) [PMID 32877691]; ACADM (BioGRID) [PMID 35831314]; ACTN3 (IntAct/BioGRID) [PMID 32296183]; ALDH9A1 (BioGRID) [PMID 31536960]; BMPR1B (BIND) [PMID 15761153]; CEP135 (IntAct) [PMID 35709258]; CS (BioGRID) [PMID 32877691]; ECHDC2 (BioGRID) [PMID 33961781]; ECHS1 (BioGRID) [PMID 31536960]; ENG (IntAct/BioGRID) [PMID 31540324]; ETFA (BioGRID) [PMID 27499296]; ETFB (BioGRID) [PMID 27499296]; FAHD1 (BioGRID) [PMID 33961781]; FASTKD5 (BioGRID) [PMID 32877691]; GPSM3 (IntAct/BioGRID) [PMID 32296183]; H1-3 (BioGRID) [PMID 33961781]; HINT2 (BioGRID) [PMID 32877691]; HMGCL (BioGRID) [PMID 33961781]; HMOX2 (BioGRID) [PMID 31536960]; HSCB (IntAct/BioGRID) [PMID 28380382]; HSPA1A (BioGRID) [PMID 32687490]; HSPA1B (BioGRID) [PMID 32687490]; HSPA7 (BioGRID) [PMID 32687490]; KIR3DL2 (IntAct/BioGRID) [PMID 28514442, 33961781].
IVD interacts with LRRC49 (BioGRID) [PMID 33961781]; LRRK2 (IntAct) [PMID 31046837]; LYRM2 (BioGRID) [PMID 33961781]; MAPK15 (BioGRID) [PMID 35831314]; MCUR1 (BioGRID) [PMID 32877691]; METTL17 (BioGRID) [PMID 32877691]; MGAT5B (BioGRID) [PMID 32296183]; MRPS30 (BioGRID) [PMID 33961781]; MRRF (BioGRID) [PMID 32877691]; MTG2 (BioGRID) [PMID 32877691]; NIPSNAP3A (BioGRID) [PMID 33961781]; NUDT13 (BioGRID) [PMID 26186194, 33961781]; PGD (BioGRID) [PMID 31536960]; PLEKHA4 (BioGRID) [PMID 31091453]; PMPCA (BioGRID) [PMID 27499296, 32877691]; PMPCB (BioGRID) [PMID 27499296]; PNMA1 (BioGRID) [PMID 26871637]; PRKN (BioGRID) [PMID 35256949, 35509820]; PSEN1 (BioGRID) [PMID 31536960]; QRSL1 (BioGRID) [PMID 33961781]; RIGI (BioGRID) [PMID 32513696]; RMND1 (BioGRID) [PMID 32877691]; RNF13 (BioGRID) [PMID 33961781]; SIRT4 (IntAct) [PMID 25525879]; SLC25A10 (BioGRID) [PMID 33961781].
IVD interacts with SLC25A41 (BioGRID) [PMID 26186194]; STK11 (IntAct/BioGRID) [PMID 28514442, 34591612]; TERF2 (BioGRID) [PMID 20811636]; TEX101 (IntAct/BioGRID) [PMID 30097533]; TGFBR1 (BIND) [PMID 15761153]; TMEM184A (BioGRID) [PMID 33961781]; TRIM43 (BioGRID) [PMID 33961781]; TRIM67 (BioGRID) [PMID 36215168]; TRUB2 (BioGRID) [PMID 32877691]; TXNRD2 (BioGRID) [PMID 31536960]; WASHC3 (BioGRID) [PMID 33961781]; YARS2 (BioGRID) [PMID 33961781].